Organism: Rattus norvegicus
Source: Gene Ontology annotations
Aspect: biological process
Evidence codes: IMP mutant phenotype

Genes annotated directly (1):
- Syt4 (synaptotagmin 4): involved in, IMP (part of secretory granule maturation) PMID:16618809

GO term: vesicle fusion with vesicle
Fusion of the membrane of a transport vesicle with a target membrane on another vesicle.
Identifier: GO:0061782
Synonyms: vesicle to vesicle fusion; vesicle-vesicle fusion
Parent terms: is a vesicle fusion
